# GBX1 (gastrulation brain homeobox 1)

Organism: Homo sapiens
Source: ChEA3 tissue library, muscle
Content: genes co-expressed with the factor in samples of this tissue

Co-expressed genes (300):
KCNT1, SLC29A2, CNKSR1, H1-9P, PLCD4, HSF4, ATXN7L2, CLCN1, SBK1, PDE4A, MAU2, GPIHBP1, TRIM7, ARHGEF15, PFKFB1, KLHL38, ADSS1, ENGASE, UCKL1, TRIM54, DGKZ, PPM1J, KCNA7, ADCK1, DENND4B,
MAOB, TAFAZZIN, ECHDC2, TECR, ASB10, MLXIPL, ARAF, LRRC66, PILRB, TMEM143, CYP4F35P, OSBPL7, FBP2, ASB12, RP4-816N1.8, NOL3, SLC38A3, SLC36A2, CIROZ, HHATL, TRIP10, ALS2CL, DMTN, MRPS25, FXYD1,
CBFA2T3, CAMK2B, SEC31B, SCN1B, TMOD4, SPATA25, CA4, C1orf162, PHKG1, COX6A2, VPS72, RASA4, SEMA6C, INTS11, RNF157, HIGD1B, IPO13, SYPL2, C6orf136, ADCY4, BTNL9, ECH1, CARNS1, CHCHD10, TDRD10,
UBAC1, HOOK2, CRAT, ZNF784, RAPGEF3, LRRC20, CBX7, MDH2, ZNF76, FOXO4, HOXC10, LBX1, FHOD1, LGI4, NDUFV1, TMEM201, PDK2, USP2, RNF123, MEF2D, ANK1, DYNLL2, GOT2, CACNB1, CCDC28B,
FAAH, GPT, SLC6A1, MYLK2, EEF1A2, ACADVL, KAT8, SGCA, ATP2B2, SNRNP35, GYS1, COQ10A, NDUFB10, PANK4, PGAM2, AGAP2, FHL3, SCN4B, CFAP46, CTDNEP1, GRIP2, SCARF1, CIMIP2B, MAPT, SAMM50,
CARM1, PERM1, ADHFE1, RP5-966M1.6, PPP1R1A, PACSIN3, CYTH1, RTN2, AKAP1, LDHD, CIART, TCEA3, CNNM4, ARX, MYOZ3, ACSS2, S100A1, PNPLA7, DPRX, LRRC14B, FOXRED1, GAMT, TUBA8, DUSP29, ACO2,
THRA, RPL3L, SH2D3C, FBXW4, WDR62, CACNG1, PLA2G4F, SH2B2, SCN4A, STAC3, CLUH, CKMT2, DBNDD2, MAPK12, HYAL1, MAMSTR, PRPF40B, COQ9, KCNJ12, PEBP4, RXRA, TRAPPC9, PNMT, NEURL1, STIMATE-MUSTN1,
HIRIP3, TCF15, CD300LG, NOS1, IMPA2, TBC1D17, SMTNL1, STIM1, RANBP10, CPT1B, ESAM, HADH, ACHE, TLE2, RP1-13D10.2, DHPS, PROB1, TMEM94, KCNJ11, ASPSCR1, HDAC11, SUOX, SDHA, RSAD1, NATD1,
MYADML2, FAHD2A, FAM50B, ST6GALNAC2, LMO1, SH2B1, ST3GAL3, SLC37A4, TCAP, D2HGDH, SNAI3, MLXIP, P2RY2, ASB15, ALDH1L1, RPUSD4, AAMDC, MACROD1, MRPL38, ACADS, COQ8A, RP11-46I8.4, TOB2, GSTM4, RP1-13D10.3,
HIF1AN, ABCF3, COX4I2, SHISA4, RORC, NDUFS2, NTF4, LINGO4, VPS4A, NLRX1, OGDH, DYRK1B, GPT2, MBP, FLII, TMEM273, UBAP1L, RILP, IDH2, EIF2B5, URGCP, RP11-949J7.8, HEXIM2, PLIN5, FAM131B,
PER1, NDUFA10, MAP2K7, CS, SLC27A1, DUSP26, WDTC1, ART1, SYNPO, SMTNL2, EPS15L1, SLC25A11, RASD2, TOB1, SIRT3, CES3, GPR157, MLLT6, TMEM52, OPN4, PTP4A3, KANK3, DNAJB6, LSM10, MT-ATP8,
POU6F1, NOTUM, ILRUN, CCER2, SLC17A7, RAD23A, AC000078.5, PYGM, QDPR, ASB2, CEP85, PAGE4, MECR, RMND5B, HEXD, SLC6A8, PLPP7, PMF1, MAF1, SEMA4D, DCAF11, TMEM150A, MED24, USF2, CCDC69
